Organism: Macaca mulatta
Source: Gene Ontology annotations
Aspect: cellular component
Evidence codes: IBA biological aspect of ancestor; IEA electronic annotation

Genes annotated directly (3):
- MYOM1 (myomesin 1): located in, IEA | is active in, IBA
- MYOM2 (myomesin 2): located in, IEA | is active in, IBA
- LMOD2 (leiomodin 2): colocalizes with, IBA; IEA | located in, IEA

Genes annotated directly: located in, IEA (7):
- CMYA5 (cardiomyopathy associated 5)
- LRRC39 (leucine rich repeat containing 39)
- NBR1 (NBR1 autophagy cargo receptor)
- PPP2R5A (protein phosphatase 2 regulatory subunit B'alpha)
- SMTNL1 (smoothelin like 1)
- SPTBN1 (spectrin beta, non-erythrocytic 1)
- TRIM63 (tripartite motif containing 63)

Genes annotated directly: is active in, IBA (5):
- IGSF22 (immunoglobulin superfamily member 22)
- MYBPC1 (myosin binding protein C1)
- MYBPC2 (myosin binding protein C2)
- MYBPC3 (myosin binding protein C3)
- MYBPH (myosin binding protein H)

Genes annotated directly: is active in, IBA | located in, IEA (5):
KLHL41, LMOD3, MYOM3, SMPX, TTN

GO term: M band
The midline of aligned thick filaments in a sarcomere; location of specific proteins that link thick filaments. Depending on muscle type the M band consists of different numbers of M lines.
Identifier: GO:0031430
Synonyms: M disc; mesophragma
Parent terms: is a cellular anatomical structure; part of A band
